# linc-cdh4-2

Organism: Homo sapiens
Source: LncTarD

Positively regulated targets (1):
- CDH4 (cadherin 4): Hepatocellular carcinoma, protein stability, cell migration(-);cell invasion(-); PMID 27765630

Negatively regulated targets (1):
- RAC1 (Rac family small GTPase 1): Hepatocellular carcinoma, cell migration(-);cell invasion(-); PMID 27765630
